OTX2 (orthodenticle homeobox 2) (part 3 of 4)
Homo sapiens, TFLink, small- and large-scale evidence

Targets, continued:
MT-CO3, MT-CYB, MT-ND1, MT-ND2, MT-ND3, MT-ND4, MT-ND4L, MT-ND5, MT-ND6, MT1A, MT1X, MT2A, MTA1, MTA2, MTA3, MTAP, MTARC1, MTARC2, MTBP, MTCH1, MTCH2, MTCL1, MTCL3, MTCP1, MTDH,
MTERF1, MTERF2, MTERF3, MTERF4, MTF1, MTF2, MTFMT, MTFP1, MTFR1, MTFR1L, MTFR2, MTG1, MTG2, MTHFD1, MTHFD1L, MTHFD2, MTHFD2L, MTHFR, MTHFS, MTHFSD, MTIF2, MTIF3, MTLN, MTM1, MTMR1,
MTMR10, MTMR11, MTMR12, MTMR14, MTMR2, MTMR3, MTMR4, MTMR6, MTMR7, MTMR9, MTNAP1, MTO1, MTOR, MTPAP, MTPN, MTR, MTRES1, MTREX, MTRF1, MTRF1L, MTRFR, MTRNR2L1, MTRNR2L3, MTRNR2L4, MTRNR2L6,
MTRR, MTSS1, MTSS2, MTTP, MTURN, MTUS1, MTX1, MTX2, MTX3, MUC1, MUC5B, MUCL1, MUL1, MUS81, MUSK, MUSTN1, MUTYH, MVB12A, MVD, MVK, MVP, MXD1, MXD3, MXD4, MXI1,
MXRA7, MXRA8, MYADM, MYB, MYBBP1A, MYBL1, MYBPC1, MYBPHL, MYC, MYCBP, MYCBP2, MYCL, MYCN, MYD88, MYDGF, MYEF2, MYG1, MYH10, MYH14, MYH3, MYH7B, MYH9, MYL11, MYL12A, MYL12B,
MYL4, MYL5, MYL6, MYL6B, MYLIP, MYLK, MYNN, MYO10, MYO15B, MYO16, MYO18A, MYO18B, MYO19, MYO1A, MYO1B, MYO1C, MYO1D, MYO1E, MYO1H, MYO3A, MYO3B, MYO5A, MYO5B, MYO5C, MYO9A,
MYO9B, MYOCD, MYOCOS, MYOF, MYOG, MYOM1, MYOM2, MYORG, MYOT, MYOZ3, MYPN, MYPOP, MYRFL, MYRIP, MYSM1, MYT1, MYT1L, MYZAP, MZF1, MZT1, MZT2A, MZT2B, N4BP1, N4BP2, N4BP2L2,
N4BP3, NAA15, NAA16, NAA20, NAA25, NAA30, NAA35, NAA38, NAA40, NAA50, NAA60, NAA80, NAAA, NAALAD2, NAALADL2, NAB1, NAB2, NABP1, NABP2, NACA, NACAD, NACC1, NADK, NADK2, NADSYN1,
NAE1, NAF1, NAGA, NAGK, NAGLU, NAGPA, NAGS, NAIF1, NALCN, NALF1, NAMPT, NANOG, NANOS1, NANOS3, NANP, NANS, NAP1L1, NAP1L2, NAP1L3, NAP1L4, NAPA, NAPB, NAPEPLD, NAPG, NAPRT,
NARF, NARS1, NARS2, NASP, NAT1, NAT10, NAT14, NAT9, NATD1, NAV1, NAV2, NAV3, NAXD, NAXE, NBAS, NBDY, NBEA, NBEAL1, NBEAL2, NBL1, NBN, NBPF1, NBPF11, NBPF12, NBPF15,
NBPF19, NBPF3, NBR1, NCALD, NCAM1, NCAM2, NCAPD2, NCAPD3, NCAPG, NCAPG2, NCAPH, NCAPH2, NCBP1, NCBP2, NCBP2AS2, NCBP3, NCCRP1, NCDN, NCEH1, NCF2, NCK1, NCK2, NCKAP1, NCKAP5, NCKAP5L,
NCKIPSD, NCLN, NCOA1, NCOA2, NCOA3, NCOA4, NCOA5, NCOA6, NCOA7, NCOR1, NCOR2, NCSTN, NDC1, NDC80, NDE1, NDEL1, NDFIP1, NDFIP2, NDNF, NDOR1, NDRG1, NDRG2, NDRG3, NDRG4, NDST1,
NDST2, NDST3, NDST4, NDUFA1, NDUFA10, NDUFA11, NDUFA12, NDUFA13, NDUFA2, NDUFA3, NDUFA5, NDUFA6, NDUFA7, NDUFA8, NDUFA9, NDUFAB1, NDUFAF1, NDUFAF2, NDUFAF3, NDUFAF4, NDUFAF5, NDUFAF6, NDUFAF7, NDUFAF8, NDUFB1,
NDUFB10, NDUFB11, NDUFB2, NDUFB3, NDUFB4, NDUFB5, NDUFB6, NDUFB7, NDUFB8, NDUFB9, NDUFC1, NDUFC2, NDUFC2-KCTD14, NDUFS1, NDUFS2, NDUFS3, NDUFS4, NDUFS5, NDUFS6, NDUFS7, NDUFS8, NDUFV1, NDUFV2, NDUFV3, NEB,
NEBL, NECAB1, NECAB2, NECAB3, NECAP1, NECAP2, NECTIN1, NECTIN2, NECTIN3, NEDD1, NEDD4, NEDD4L, NEDD8, NEDD8-MDP1, NEDD9, NEFL, NEFM, NEGR1, NEIL2, NEIL3, NEK1, NEK10, NEK11, NEK2, NEK3,
NEK4, NEK5, NEK7, NEK8, NELFA, NELFB, NELFCD, NELFE, NELL1, NELL2, NEMF, NEMP1, NEMP2, NENF, NEO1, NES, NET1, NETO1, NETO2, NEU1, NEU3, NEURL1, NEURL2, NEURL4, NEUROD1,
NEUROD2, NEUROD4, NEUROG1, NEUROG2, NEXMIF, NEXN, NF1, NF2, NFASC, NFAT5, NFATC1, NFATC2, NFATC2IP, NFATC3, NFATC4, NFE2, NFE2L1, NFE2L2, NFE2L3, NFIA, NFIB, NFIC, NFIL3, NFIX, NFKB1,
NFKB2, NFKBIA, NFKBIB, NFKBID, NFKBIE, NFKBIL1, NFKBIZ, NFRKB, NFS1, NFU1, NFX1, NFXL1, NFYA, NFYB, NFYC, NGDN, NGF, NGFR, NGLY1, NGRN, NHEJ1, NHERF1, NHLH1, NHLH2, NHLRC1,
NHLRC2, NHLRC3, NHP2, NHS, NHSL1, NHSL2, NHSL3, NIBAN2, NIBAN3, NICN1, NICOL1, NID2, NIF3L1, NIFK, NIM1K, NIN, NINJ1, NINL, NIP7, NIPA1, NIPA2, NIPAL1, NIPAL2, NIPAL3, NIPBL,
NIPSNAP1, NIPSNAP2, NIPSNAP3B, NISCH, NIT1, NIT2, NKAIN2, NKAIN3, NKAIN4, NKAP, NKAPD1, NKD1, NKD2, NKIRAS1, NKIRAS2, NKRF, NKTR, NKX1-2, NKX2-2, NKX2-3, NKX2-6, NKX3-1, NKX3-2, NKX6-1, NLE1,
NLGN1, NLGN2, NLGN4X, NLGN4Y, NLK, NLN, NLRC5, NLRP1, NLRP14, NLRP2, NLRX1, NMB, NMBR, NMD3, NME1, NME2, NME3, NME4, NME5, NME6, NME7, NME8, NME9, NMI, NMNAT1,
NMNAT3, NMRAL1, NMRK1, NMRK2, NMT1, NMT2, NNMT, NNT, NOA1, NOAZFP, NOB1, NOC2L, NOC3L, NOC4L, NOCT, NODAL, NOG, NOL10, NOL11, NOL12, NOL3, NOL4, NOL4L, NOL6, NOL7,
NOL8, NOL9, NOLC1, NOM1, NOMO1, NOMO2, NOMO3, NONO, NOP10, NOP14, NOP16, NOP2, NOP53, NOP56, NOP58, NOP9, NOPCHAP1, NOS1AP, NOS2, NOS3, NOSIP, NOTCH1, NOTCH2NLA, NOVA1, NOX4,
NOX5, NOXA1, NOXO1, NOXRED1, NPAS1, NPAS3, NPAT, NPC1, NPC2, NPDC1, NPEPPS, NPFF, NPFFR2, NPHP1, NPHP4, NPHS1, NPIPB2, NPL, NPLOC4, NPM1, NPM2, NPM3, NPPA, NPPC, NPR1,
NPR3, NPRL2, NPRL3, NPS, NPTN, NPTX1, NPTX2, NPTXR, NPW, NPY1R, NPY2R, NQO1, NQO2, NR0B1, NR0B2, NR1D1, NR1D2, NR1H2, NR1H3, NR1H4, NR2C1, NR2C2, NR2C2AP, NR2E1, NR2E3,
NR2F1, NR2F2, NR2F6, NR3C1, NR3C2, NR4A1, NR4A2, NR4A3, NR6A1, NRAP, NRARP, NRAS, NRBF2, NRBP1, NRCAM, NRDC, NRDE2, NREP, NRF1, NRG1, NRG2, NRG3, NRG4, NRGN, NRIP1,
NRIP3, NRL, NRM, NRN1, NRN1L, NRP1, NRP2, NRROS, NRSN1, NRSN2, NRXN1, NRXN2, NRXN3, NSA2, NSD2, NSD3, NSDHL, NSFL1C, NSG1, NSG2, NSL1, NSMAF, NSMCE1, NSMCE2, NSMCE3,
NSMCE4A, NSMF, NSRP1, NSUN2, NSUN3, NSUN4, NSUN5, NSUN6, NSUN7, NT5C, NT5C2, NT5C3A, NT5DC1, NT5DC2, NT5DC3, NT5E, NT5M, NTAN1, NTAQ1, NTF3, NTHL1, NTM, NTMT1, NTMT2, NTN3,
NTN4, NTNG1, NTNG2, NTPCR, NTRK1, NTRK3, NUAK1, NUAK2, NUB1, NUBP1, NUBP2, NUBPL, NUCB1, NUCB2, NUCKS1, NUCLEOLIN, NUDC, NUDCD1, NUDCD2, NUDCD3, NUDT1, NUDT11, NUDT12, NUDT13, NUDT15,
NUDT16, NUDT16L1, NUDT17, NUDT18, NUDT19, NUDT2, NUDT21, NUDT22, NUDT3, NUDT4, NUDT4B, NUDT5, NUDT6, NUDT7, NUDT9, NUF2, NUFIP1, NUFIP2, NUGGC, NUMA1, NUMB, NUMBL, NUP107, NUP133, NUP153,
NUP155, NUP160, NUP188, NUP205, NUP210, NUP214, NUP35, NUP37, NUP42, NUP43, NUP50, NUP54, NUP58, NUP62, NUP85, NUP88, NUP93, NUP98, NUPR1, NUS1, NUSAP1, NUTF2, NUTM1, NVL, NWD1,
NXF1, NXN, NXNL1, NXPE3, NXPH1, NXPH3, NXPH4, NXT1, NXT2, NYAP1, NYAP2, NYNRIN, NYX, OAF, OARD1, OAT, OAZ1, OAZ2, OAZ3, OBI1, OBSL1, OCA2, OCC1, OCEL1, OCIAD1,
OCIAD2, ODAD1, ODAD2, ODAD3, ODAD4, ODAM, ODC1, ODF1, ODF2, ODF2L, ODR4, OFD1, OGA, OGDH, OGFOD1, OGFOD2, OGFOD3, OGG1, OGN, OGT, OIP5, OLA1, OLAH, OLFM1, OLFM2,
OLFM3, OLFML2B, OLFML3, OLIG1, OLIG2, OLIG3, OLR1, OMA1, ONECUT1, ONECUT2, OPA1, OPA3, OPCML, OPN1SW, OPN3, OPN5, OPRD1, OPRM1, OPTN, OR10J1, OR11L1, OR13C5, OR1N1, OR2A5, OR51M1,
OR52E6, OR52E8, OR5BS1, OR5F1, OR5I1, ORAI1, ORAI2, ORAI3, ORC1, ORC2, ORC3, ORC4, ORC5, ORC6, ORMDL1, ORMDL2, ORMDL3, OS9, OSBP, OSBP2, OSBPL10, OSBPL11, OSBPL1A, OSBPL2, OSBPL3,
OSBPL5, OSBPL6, OSBPL7, OSBPL8, OSBPL9, OSCAR, OSCP1, OSER1, OSGEP, OSGEPL1, OSGIN1, OSGIN2, OSMR, OSR2, OST4, OSTC, OSTF1, OSTM1, OTOP3, OTOS, OTUB1, OTUB2, OTUD1, OTUD3, OTUD4,
OTUD5, OTUD6B, OTUD7A, OTUD7B, OTULIN, OTX1, OTX2, OVCA2, OVCH1, OXA1L, OXCT1, OXLD1, OXNAD1, OXR1, OXSM, OXSR1, OXTR, P2RX1, P2RX4, P2RX6, P2RY1, P2RY10, P3H1, P3H2, P3H3,
P3H4, P4HA1, P4HA2, P4HA3, P4HB, PA2G4, PAAF1, PAAT, PABIR1, PABIR2, PABIR3, PABPC1, PABPC1L, PABPC4, PABPC4L, PABPN1, PACC1, PACRG, PACRGL, PACS1, PACS2, PACSIN1, PACSIN2, PACSIN3, PADI1,
PAF1, PAFAH1B1, PAFAH1B2, PAFAH1B3, PAFAH2, PAG1, PAGR1, PAH, PAICS, PAIP1, PAIP2, PAIP2B, PAK1, PAK1IP1, PAK2, PAK3, PAK4, PAK6, PALB2, PALD1, PALLD, PALM, PALM2AKAP2, PALM3, PALMD,
PALS1, PALS2, PAM, PAM16, PAMR1, PAN2, PAN3, PANK1, PANK2, PANK3, PANK4, PANO1, PANX1, PAOX, PAPOLA, PAPOLG, PAPPA, PAPSS1, PAPSS2, PAQR3, PAQR4, PAQR9, PARD3, PARD3B, PARD6A,
PARD6B, PARD6G, PARG, PARK7, PARL, PARM1, PARN, PARP1, PARP10, PARP11, PARP15, PARP16, PARP2, PARP3, PARP4, PARP6, PARP8, PARPBP, PARS2, PARVA, PARVB, PARVG, PASK, PATL1, PATL2,
PATZ1, PAWR, PAX2, PAX5, PAX6, PAX7, PAX8, PAXBP1, PAXIP1, PAXX, PBDC1, PBK, PBLD, PBRM1, PBX1, PBX2, PBX3, PBX4, PBXIP1, PC, PCARE, PCBD2, PCBP1, PCBP2, PCBP3,
PCBP4, PCCA, PCCB, PCDH1, PCDH10, PCDH15, PCDH17, PCDH18, PCDH19, PCDH7, PCDH8, PCDH9, PCDHA3, PCDHA6, PCDHA8, PCDHAC1, PCDHAC2, PCDHB1, PCDHB10, PCDHB11, PCDHB14, PCDHB16, PCDHB2, PCDHB3, PCDHGA1,
PCDHGA10, PCDHGB1, PCDHGC3, PCDHGC4, PCED1A, PCED1B, PCF11, PCGF1, PCGF2, PCGF3, PCGF6, PCID2, PCIF1, PCK2, PCLAF, PCLO, PCM1, PCMT1, PCMTD1, PCMTD2, PCNA, PCNP, PCNT, PCNX1, PCNX2,
PCNX3, PCNX4, PCOLCE2, PCP2, PCP4, PCSK1, PCSK2, PCSK4, PCSK5, PCSK7, PCSK9, PCTP, PCYOX1, PCYOX1L, PCYT1A, PCYT1B, PDAP1, PDC, PDCD10, PDCD11, PDCD1LG2, PDCD2, PDCD2L, PDCD4, PDCD5,
PDCD6, PDCD6IP, PDCD7, PDCL, PDCL3, PDE11A, PDE12, PDE1A, PDE1B, PDE1C, PDE2A, PDE3A, PDE3B, PDE4A, PDE4B, PDE4C, PDE4D, PDE4DIP, PDE5A, PDE6A, PDE6B, PDE6C, PDE6D, PDE6G, PDE6H,
PDE7A, PDE7B, PDE8A, PDE9A, PDF, PDGFA, PDGFC, PDGFD, PDGFRB, PDHA1, PDHB, PDHX, PDIA3, PDIA4, PDIA5, PDIA6, PDIK1L, PDK1, PDK2, PDK3, PDK4, PDLIM1, PDLIM3, PDLIM5, PDLIM7,
PDP1, PDP2, PDPK1, PDPN, PDPR, PDRG1, PDS5A, PDS5B, PDSS1, PDSS2, PDX1, PDXDC1, PDXK, PDXP, PDZD11, PDZD2, PDZD7, PDZD8, PDZD9, PDZK1, PDZK1IP1, PDZRN3, PEAK1, PEBP1, PEBP4,
PECAM1, PECR, PEDS1, PEDS1-UBE2V1, PEF1, PEG10, PEG3, PELI1, PELI2, PELI3, PELO, PELP1, PEMT, PEPD, PER1, PER2, PER3, PES1, PET100, PET117, PEX1, PEX10, PEX11B, PEX11G, PEX12,
PEX13, PEX14, PEX16, PEX19, PEX2, PEX26, PEX3, PEX39, PEX5, PEX5L, PEX6, PEX7, PFAS, PFDN1, PFDN2, PFDN4, PFDN5, PFDN6, PFKFB2, PFKFB3, PFKFB4, PFKL, PFKM, PFKP, PFN1,
PFN2, PFN4, PGA3, PGAM1, PGAM5, PGAP1, PGAP2, PGAP3, PGAP4, PGAP6, PGBD1, PGBD2, PGBD3, PGBD4, PGCKA1, PGD, PGF, PGGT1B, PGK1, PGLS, PGLYRP4, PGM2, PGM2L1, PGM3, PGP,
PGPEP1, PGPEP1L, PGR, PGRMC1, PGRMC2, PGS1, PHACTR2, PHACTR4, PHAF1, PHAX, PHB1, PHB2, PHC1, PHC2, PHC3, PHETA1, PHF1, PHF10, PHF11, PHF12, PHF13, PHF14, PHF19, PHF20, PHF20L1,
PHF21A, PHF21B, PHF23, PHF3, PHF5A, PHF6, PHF7, PHF8, PHGDH, PHIP, PHKA1, PHKA2, PHKB, PHKG1, PHKG2, PHLDA1, PHLDA2, PHLDA3, PHLDB1, PHLDB2, PHLPP1, PHLPP2, PHOSPHO1, PHOSPHO2, PHOX2B,
PHPT1, PHRF1, PHTF1, PHTF2, PHYH, PHYHD1, PHYHIP, PHYHIPL, PHYKPL, PI4K2A, PI4K2B, PI4KA, PI4KB, PIAS1, PIAS2, PIAS3, PIAS4, PIBF1, PICALM, PICK1, PID1, PIDD1, PIERCE1, PIERCE2, PIEZO2,
PIF1, PIGA, PIGB, PIGBOS1, PIGC, PIGF, PIGG, PIGH, PIGK, PIGL, PIGM, PIGN, PIGO, PIGP, PIGS, PIGT, PIGU, PIGV, PIGX, PIH1D1, PIH1D2, PIK3AP1, PIK3C2A, PIK3C2B, PIK3C3,
PIK3CA, PIK3CB, PIK3CD, PIK3IP1, PIK3R1, PIK3R2, PIK3R3, PIK3R4, PIK3R5, PIKFYVE, PILRB, PIM1, PIM2, PIM3, PIMREG, PIN1, PIN4, PINK1, PINLYP, PINX1, PIP4K2B, PIP4K2C, PIP4P1, PIP4P2, PIP5K1A,
PIP5KL1, PIPOX, PIR, PISD, PITHD1, PITPNA, PITPNB, PITPNC1, PITPNM1, PITRM1, PITX1, PITX2, PITX3, PIWIL2, PIWIL4, PJA1, PJA2, PJVK, PKD1, PKD1L2, PKD2, PKD2L2, PKDCC, PKHD1L1, PKIA,
PKIB, PKIG, PKM, PKMYT1, PKN2, PKN3, PKNOX1, PKNOX2, PKP2, PKP4, PLA1A, PLA2G12A, PLA2G12B, PLA2G15, PLA2G3, PLA2G4A, PLA2G4C, PLA2G5, PLA2G6, PLA2G7, PLAA, PLAAT1, PLAC1, PLAC8, PLAC9,
PLAG1, PLAGL1, PLAGL2, PLAU, PLAUR, PLBD1, PLBD2, PLCB1, PLCB2, PLCB3, PLCB4, PLCD1, PLCD3, PLCD4, PLCE1, PLCG1, PLCG2, PLCH1, PLCH2, PLCL1, PLCL2, PLCXD1, PLCXD2, PLCXD3, PLCZ1,
PLD1, PLD2, PLD3, PLD5, PLD6, PLEC, PLEKHA1, PLEKHA2, PLEKHA3, PLEKHA4, PLEKHA5, PLEKHA6, PLEKHA7, PLEKHA8, PLEKHB1, PLEKHB2, PLEKHF1, PLEKHF2, PLEKHG2, PLEKHG3, PLEKHG4, PLEKHG5, PLEKHG7, PLEKHH1, PLEKHH2,
PLEKHH3, PLEKHJ1, PLEKHM1, PLEKHM3, PLEKHO1, PLEKHO2, PLEKHS1, PLGRKT, PLIN2, PLIN3, PLIN5, PLK1, PLK2, PLK3, PLK4, PLK5, PLLP, PLOD1, PLOD2, PLOD3, PLPBP, PLPP1, PLPP3, PLPP5, PLPP6,
PLPP7, PLPPR1, PLPPR2, PLRG1, PLS1, PLS3, PLSCR1, PLSCR2, PLTP, PLXDC1, PLXDC2, PLXNA2, PLXNA4, PLXNB1, PLXNB2, PLXNC1, PLXND1, PM20D1, PM20D2, PMAIP1, PMCH, PMEL, PMEPA1, PMF1, PMFBP1,
PML, PMM1, PMM2, PMPCA, PMPCB, PMS1, PMS2, PMVK, PNISR, PNKD, PNKP, PNLIPRP1, PNMA1, PNMA8A, PNMA8B, PNN, PNO1, PNP, PNPLA2, PNPLA5, PNPLA6, PNPLA7, PNPLA8, PNPO, PNPT1,
PNRC1, PNRC2, POC1A, POC1B, POC1B-GALNT4, POC5, PODXL, PODXL2, POFUT1, POFUT2, POFUT3, POFUT4, POGK, POGLUT1, POGLUT2, POGLUT3, POGZ, POLA1, POLA2, POLD1, POLD2, POLD3, POLD4, POLDIP2, POLDIP3,
POLE, POLE2, POLE3, POLE4, POLG, POLG2, POLH, POLI, POLK, POLL, POLM, POLN, POLQ, POLR1A, POLR1B, POLR1C, POLR1D, POLR1E, POLR1F, POLR1G, POLR1H, POLR2A, POLR2B, POLR2C, POLR2D,
POLR2E, POLR2F, POLR2G, POLR2H, POLR2I, POLR2J, POLR2J2, POLR2J3, POLR2K, POLR2L, POLR2M, POLR3A, POLR3B, POLR3C, POLR3D, POLR3E, POLR3F, POLR3G, POLR3GL, POLR3H, POLR3K, POLRMT, POM121, POM121C, POM121L2,
POMGNT1, POMGNT2, POMK, POMP, POMT1, POMT2, POMZP3, PON1, POP1, POP4, POP5, POP7, POPDC2, POPDC3, POR, PORCN, POT1, POTEF, POU1F1, POU2AF1, POU2F1, POU2F2, POU2F3, POU3F1, POU3F2,
POU4F1, POU4F2, POU6F1, POU6F2, PPA1, PPA2, PPAN, PPARA, PPARD, PPARGC1A, PPARGC1B, PPAT, PPCDC, PPCS, PPDPF, PPEF1, PPEF2, PPFIA1, PPFIA2, PPFIA3, PPFIA4, PPFIBP1, PPFIBP2, PPHLN1, PPIA,
PPIB, PPIC, PPID, PPIE, PPIF, PPIG, PPIH, PPIL1, PPIL2, PPIL3, PPIL4, PPIL6, PPIP5K2, PPL, PPM1A, PPM1B, PPM1D, PPM1E, PPM1F, PPM1G, PPM1H, PPM1J, PPM1K, PPM1L, PPM1N,
PPME1, PPOX, PPP1CA, PPP1CB, PPP1CC, PPP1R10, PPP1R11, PPP1R12A, PPP1R12B, PPP1R12C, PPP1R13B, PPP1R13L, PPP1R14A, PPP1R14B, PPP1R15A, PPP1R15B, PPP1R16A, PPP1R16B, PPP1R18, PPP1R1B, PPP1R1C, PPP1R2, PPP1R21, PPP1R26, PPP1R35,
PPP1R37, PPP1R3B, PPP1R3C, PPP1R3D, PPP1R3E, PPP1R3F, PPP1R42, PPP1R7, PPP1R8, PPP1R9A, PPP1R9B, PPP2CA, PPP2CB, PPP2R1A, PPP2R1B, PPP2R2A, PPP2R2B, PPP2R2D, PPP2R3A, PPP2R3B, PPP2R3C, PPP2R5A, PPP2R5B, PPP2R5C, PPP2R5D,
PPP2R5E, PPP3CA, PPP3CB, PPP3CC, PPP3R1, PPP4C, PPP4R1, PPP4R2, PPP4R3A, PPP4R3B, PPP5C, PPP5D1P, PPP6C, PPP6R1, PPP6R2, PPP6R3, PPRC1, PPT1, PPT2, PPTC7, PPWD1, PQBP1, PRADC1, PRAF2, PRAG1,
PRAME, PRAP1, PRC1, PRCC, PRCD, PRCP, PRDM1, PRDM10, PRDM11, PRDM12, PRDM13, PRDM14, PRDM15, PRDM2, PRDM4, PRDM6, PRDM8, PRDX1, PRDX2, PRDX3, PRDX4, PRDX5, PRDX6, PREB, PRELID1,
PRELID3A, PRELID3B, PREP, PREPL, PREX1, PREX2, PRH1, PRICKLE1, PRICKLE2, PRICKLE3, PRICKLE4, PRIM1, PRIM2, PRIMA1, PRIMPOL, PRKAA1, PRKAB1, PRKAB2, PRKACA, PRKACB, PRKAG1, PRKAG2, PRKAR1A, PRKAR1B, PRKAR2A,
PRKAR2B, PRKCD, PRKCE, PRKCH, PRKCI, PRKCQ, PRKCSH, PRKCZ, PRKD2, PRKD3, PRKDC, PRKG1, PRKN, PRKRA, PRKRIP1, PRLHR, PRMT1, PRMT2, PRMT2IP, PRMT3, PRMT5, PRMT6, PRMT7, PRMT9, PRNP,
PROCA1, PROCR, PROKR1, PROM1, PROM2, PRORP, PROS1, PROSER1, PROSER2, PROSER3, PROX1, PRP4K, PRPF18, PRPF19, PRPF3, PRPF31, PRPF38A, PRPF38B, PRPF39, PRPF4, PRPF40A, PRPF40B, PRPF6, PRPF8, PRPH,
PRPH2, PRPS1, PRPSAP1, PRPSAP2, PRR11, PRR13, PRR14, PRR14L, PRR16, PRR27, PRR3, PRR4, PRR5L, PRR7, PRRC1, PRRC2A, PRRC2B, PRRC2C, PRRG1, PRRG2, PRRT1, PRRT2, PRRT3, PRRT4, PRRX1,
PRSS12, PRSS16, PRSS27, PRSS35, PRSS48, PRTFDC1, PRTG, PRTN3, PRUNE1, PRUNE2, PRXL2A, PRXL2B, PRXL2C, PSAP, PSAT1, PSCA, PSD, PSD3, PSEN1, PSEN2, PSENEN, PSIP1, PSKH1, PSKH2, PSMA1,
PSMA2, PSMA3, PSMA4, PSMA5, PSMA6, PSMA7, PSMB1, PSMB10, PSMB2, PSMB3, PSMB4, PSMB5, PSMB6, PSMB7, PSMC1, PSMC2, PSMC3, PSMC3IP, PSMC4, PSMC5, PSMC6, PSMD1, PSMD10, PSMD11, PSMD12,
PSMD13, PSMD14, PSMD2, PSMD3, PSMD4, PSMD5, PSMD6, PSMD7, PSMD8, PSMD9, PSME1, PSME2, PSME3, PSME3IP1, PSME4, PSMF1, PSMG1, PSMG2, PSMG3, PSMG4, PSORS1C1, PSPC1, PSPH, PSRC1, PSTK,
PSTPIP2, PTAR1, PTBP1, PTBP2, PTBP3, PTCD1, PTCD2, PTCD3, PTCH1, PTCH2, PTCHD1, PTDSS1, PTDSS2, PTEN, PTER, PTGDS, PTGER1, PTGER2, PTGER4, PTGES2, PTGES3, PTGES3L, PTGFRN, PTGIS, PTGR1,
PTGR2, PTGR3, PTGS1, PTH2R, PTK2, PTK2B, PTK6, PTK7, PTMA, PTMS, PTOV1, PTP4A1, PTP4A2, PTP4A3, PTPA, PTPDC1, PTPN1, PTPN11, PTPN12, PTPN13, PTPN14, PTPN18, PTPN2, PTPN21, PTPN23,
PTPN4, PTPN6, PTPN9, PTPRA, PTPRB, PTPRD, PTPRE, PTPRF, PTPRG, PTPRJ, PTPRK, PTPRM, PTPRN, PTPRO, PTPRQ, PTPRR, PTPRS, PTPRT, PTPRZ1, PTRH1, PTRH2, PTRHD1, PTS, PTTG1, PTTG1IP,
PUDP, PUF60, PUM1, PUM2, PUM3, PURA, PURB, PURG, PUS1, PUS10, PUS3, PUS7, PUS7L, PUSL1, PVALB, PVALEF, PVR, PWP1, PWWP2A, PWWP3A, PXDN, PXDNL, PXK, PXMP2, PXMP4,
PXN, PXT1, PXYLP1, PYCARD, PYCR1, PYCR2, PYCR3, PYGB, PYGL, PYGM, PYGO1, PYGO2, PYM1, PYROXD1, PYROXD2, PYURF, QARS1, QDPR, QKI, QNG1, QPCTL, QRFPR, QRICH1, QRSL1, QSER1,
QSOX1, QTGAL, QTRT1, QTRT2, R3HCC1, R3HCC1L, R3HDM1, R3HDM2, R3HDM4, RAB10, RAB11A, RAB11B, RAB11FIP1, RAB11FIP2, RAB11FIP3, RAB11FIP4, RAB11FIP5, RAB12, RAB13, RAB14, RAB17, RAB18, RAB1A, RAB1B, RAB20,
RAB21, RAB23, RAB24, RAB26, RAB27A, RAB28, RAB29, RAB2A, RAB2B, RAB30, RAB31, RAB32, RAB33B, RAB34, RAB35, RAB37, RAB39A, RAB39B, RAB3A, RAB3B, RAB3C, RAB3D, RAB3GAP1, RAB3GAP2, RAB3IL1,
RAB3IP, RAB40B, RAB40C, RAB4A, RAB4B, RAB5A, RAB5B, RAB5C, RAB5IF, RAB6A, RAB6B, RAB7A, RAB8A, RAB8B, RAB9A, RAB9B, RABAC1, RABEP1, RABEP2, RABEPK, RABGAP1, RABGAP1L, RABGEF1, RABGGTA, RABGGTB,
RABIF, RABL2A, RABL2B, RABL3, RAC1, RACGAP1, RACK1, RAD1, RAD17, RAD18, RAD21, RAD21L1, RAD23A, RAD23B, RAD50, RAD51, RAD51AP1, RAD51AP2, RAD51B, RAD51C, RAD51D, RAD52, RAD54B, RAD54L, RAD54L2,
RAD9A, RAD9B, RADIL, RADX, RAE1, RAF1, RAG1, RAI1, RAI14, RALA, RALB, RALBP1, RALGAPA1, RALGAPA2, RALGAPB, RALGDS, RALGPS1, RALGPS2, RALY, RALYL, RAMAC, RAMP1, RAMP2, RAN, RANBP1,
RANBP10, RANBP17, RANBP2, RANBP3, RANBP3L, RANBP6, RANBP9, RANGAP1, RANGRF, RAP1A, RAP1B, RAP1GAP, RAP1GAP2, RAP1GDS1, RAP2A, RAP2B, RAP2C, RAPGEF1, RAPGEF2, RAPGEF3, RAPGEF4, RAPGEF5, RAPGEF6, RAPGEFL1, RAPH1,
RARA, RARB, RARG, RARS1, RARS2, RASA1, RASA2, RASAL2, RASAL3, RASGEF1B, RASGEF1C, RASGRF1, RASGRF2, RASGRP3, RASIP1, RASL10A, RASL10B, RASL11A, RASL11B, RASSF1, RASSF2, RASSF3, RASSF4, RASSF5, RASSF8,
RAVER1, RAVER2, RAX, RAX2, RB1, RB1CC1, RBAK, RBAK-RBAKDN, RBBP4, RBBP5, RBBP6, RBBP7, RBBP8, RBBP8NL, RBBP9, RBCK1, RBFA, RBFOX2, RBIS, RBKS, RBL1, RBL2, RBM10, RBM11, RBM12,
RBM12B, RBM14, RBM15, RBM15B, RBM17, RBM18, RBM19, RBM20, RBM22, RBM23, RBM24, RBM25, RBM26, RBM27, RBM28, RBM3, RBM33, RBM34, RBM38, RBM39, RBM4, RBM41, RBM42, RBM44, RBM45,
RBM47, RBM48, RBM4B, RBM5, RBM6, RBM7, RBM8A, RBMS1, RBMS2, RBMS3, RBMX, RBMX2, RBMXL1, RBP1, RBP2, RBP3, RBP7, RBPJ, RBPMS, RBSN, RBX1, RC3H1, RC3H2, RCAN1, RCAN2,
RCAN3, RCBTB1, RCBTB2, RCC1, RCC1L, RCC2, RCCD1, RCE1, RCHY1, RCL1, RCN1, RCN2, RCOR1, RCOR2, RCOR3, RCVRN, RD3, RDH10, RDH11, RDH12, RDH13, RDH14, RDH5, RDX, REC114,
REC8, RECK, RECQL, RECQL4, RECQL5, REELD1, REEP1, REEP2, REEP3, REEP4, REEP5, REEP6, REG1B, REG4, REL, RELA, RELB, RELCH, RELL1, RELL2, RELN, RELT, REPIN1, REPS1, RER1,
RERE, RERG, RERGL, RESF1, REST, RETREG2, RETREG3, RETSAT, REV1, REV3L, REX1BD, REXO1, REXO2, REXO4, REXO5, RFC1, RFC2, RFC3, RFC4, RFC5, RFESD, RFFL, RFK, RFLNA, RFNG,
RFT1, RFTN1, RFWD3, RFX1, RFX2, RFX3, RFX4, RFX5, RFX6, RFX7, RFX8, RFXANK, RFXAP, RGL1, RGL2, RGMA, RGMB, RGP1, RGPD8, RGR, RGS10, RGS11, RGS12, RGS14, RGS16,
RGS17, RGS2, RGS20, RGS22, RGS3, RGS4, RGS5, RGS6, RGS7, RGS7BP, RGS8, RGS9, RGS9BP, RGSL1, RHBDD1, RHBDD2, RHBDD3, RHBDF1, RHBDF2, RHBDL3, RHCE, RHEB, RHEBL1, RHOA, RHOB,
RHOBTB1, RHOBTB2, RHOBTB3, RHOC, RHOF, RHOG, RHOH, RHOJ, RHOQ, RHOT1, RHOT2, RHPN1, RIBC1, RIC1, RIC3, RIC8A, RIC8B, RICTOR, RIDA, RIF1, RIGI, RIIAD1, RILP, RILPL1, RILPL2,
RIMKLB, RIMOC1, RIMS1, RIMS2, RIMS3, RIN1, RIN2, RIN3, RING1, RINL, RINT1, RIOK1, RIOK2, RIOK3, RIOX1, RIOX2, RIPK1, RIPK2, RIPOR1, RIPOR2, RIPPLY1, RIPPLY2, RIT1, RIT2, RITA1,
RLBP1, RLF, RLIG1, RLIM, RLN1, RMC1, RMDN1, RMDN2, RMDN3, RMI1, RMI2, RMND1, RMND5A, RMND5B, RMP64, RNASE11, RNASE12, RNASE4, RNASEH1, RNASEH2A, RNASEH2B, RNASEH2C, RNASEK, RNASEK-C17orf49, RNASEL,
RNASET2, RND1, RND2, RND3, RNF10, RNF103, RNF11, RNF111, RNF113A, RNF114, RNF115, RNF121, RNF123, RNF125, RNF126, RNF13, RNF130, RNF135, RNF138, RNF139, RNF14, RNF141, RNF144A, RNF145, RNF146,
RNF149, RNF150, RNF152, RNF157, RNF166, RNF167, RNF168, RNF169, RNF170, RNF180, RNF181, RNF182, RNF183, RNF185, RNF187, RNF19A, RNF19B, RNF2, RNF20, RNF207, RNF212B, RNF213, RNF214, RNF215, RNF216,
RNF217, RNF220, RNF227, RNF24, RNF25, RNF26, RNF31, RNF32, RNF34, RNF38, RNF4, RNF40, RNF41, RNF43, RNF44, RNF5, RNF6, RNF7, RNF8, RNFT1, RNFT2, RNGTT, RNH1, RNMT, RNPC3,
RNPEP, RNPS1, RO60, ROBO1, ROBO2, ROBO3, ROBO4, ROCK1, ROCK2, ROGDI, ROM1, ROMO1, ROPN1, ROPN1L, ROR1, ROR2, RORA, RORB, RP1, RP1L1, RP2, RP9, RPA1, RPA2, RPA3,
RPAIN, RPAP1, RPAP2, RPAP3, RPE, RPE65, RPF1, RPF2, RPGR, RPGRIP1L, RPH3A, RPH3AL, RPIA, RPL10, RPL10A, RPL11, RPL12, RPL13, RPL13A, RPL14, RPL15, RPL17, RPL17-C18orf32, RPL18, RPL18A,
RPL19, RPL21, RPL22, RPL22L1, RPL23, RPL23A, RPL24, RPL26, RPL26L1, RPL27, RPL27A, RPL28, RPL29, RPL3, RPL30, RPL31, RPL32, RPL34, RPL35, RPL35A, RPL36, RPL36A, RPL36A-HNRNPH2, RPL36AL, RPL37,
RPL37A, RPL38, RPL39, RPL39L, RPL3L, RPL4, RPL41, RPL5, RPL6, RPL7, RPL7A, RPL7L1, RPL8, RPL9, RPLP0, RPLP1, RPLP2, RPN1, RPN2, RPP14, RPP21, RPP25, RPP25L, RPP30, RPP38,
RPP40, RPRD1A, RPRD1B, RPRD2, RPRM, RPRML, RPS10, RPS10-NUDT3, RPS11, RPS12, RPS13, RPS14, RPS15, RPS15A, RPS16, RPS17, RPS18, RPS19, RPS19BP1, RPS2, RPS20, RPS21, RPS23, RPS24, RPS25,
RPS26, RPS27, RPS27A, RPS27L, RPS28, RPS29, RPS3, RPS3A, RPS4X, RPS4Y1, RPS5, RPS6, RPS6KA1, RPS6KA2, RPS6KA3, RPS6KA5, RPS6KB1, RPS6KB2, RPS6KC1, RPS6KL1, RPS7, RPS8, RPS9, RPSA, RPTOR,
RPUSD1, RPUSD2, RPUSD3, RPUSD4, RRAD, RRAGA, RRAGB, RRAGC, RRAGD, RRAS, RRAS2, RRBP1, RREB1, RRH, RRM1, RRM2, RRM2B, RRN3, RRP1, RRP12, RRP15, RRP1B, RRP36, RRP7A, RRP8,
RRP9, RRS1, RS1, RSAD1, RSBN1, RSBN1L, RSF1, RSL1D1, RSL24D1, RSPH1, RSPH14, RSPH3, RSPH4A, RSPO2, RSPO3, RSPRY1, RSRC1, RSRC2, RSRP1, RSU1, RTCA, RTCB, RTEL1, RTEL1-TNFRSF6B, RTF1,
RTF2, RTKN, RTKN2, RTL10, RTL6, RTL8A, RTL8B, RTL8C, RTL9, RTN1, RTN2, RTN3, RTN4, RTN4IP1, RTN4R, RTN4RL1, RTN4RL2, RTRAF, RTTN, RUBCN, RUBCNL, RUFY1, RUFY2, RUFY3, RUMY1,
RUMY2, RUNDC1, RUNDC3A, RUNDC3B, RUNX1, RUNX1T1, RUNX2, RUSC1, RUSC2, RUSF1, RUVBL1, RUVBL2, RWDD1, RWDD2A, RWDD2B, RWDD3, RWDD4, RXFP1, RXFP3, RXRB, RXRG, RXYLT1, RYBP, RYK, RYR2,
RYR3, S100A1, S100A10, S100A13, S100A16, S100A2, S100A3, S100A4, S100B, S100PBP, S1PR1, S1PR2, S1PR3, S1PR5, SAAL1, SAC3D1, SACK1D, SACK1F, SACK1H, SACM1L, SACS, SAE1, SAFB, SAFB2, SAG,
SALL1, SALL2, SALL3, SALL4, SAMD11, SAMD12, SAMD13, SAMD14, SAMD15, SAMD3, SAMD4A, SAMD4B, SAMD5, SAMD7, SAMD8, SAMD9, SAMHD1, SAMM50, SAMTOR, SANBR, SAP130, SAP18, SAP30, SAP30BP, SAP30L,
SAPCD2, SAR1A, SAR1B, SARAF, SARM1, SARNP, SARS1, SARS2, SART1, SART3, SASH1, SASS6, SAT1, SAT2, SATB1, SATB2, SAV1, SAXO1, SAXO2, SAXO4, SAXO5, SAXO6, SAYSD1, SBDS, SBF1,
SBF2, SBK1, SBNO1, SBNO2, SBSPON, SC5D, SCAF1, SCAF11, SCAF4, SCAF8, SCAI, SCAMP1, SCAMP2, SCAMP3, SCAMP4, SCAMP5, SCAND1, SCAND3, SCAP, SCAPER, SCARA5, SCARB1, SCARB2, SCARF2, SCCPDH,
SCD, SCD5, SCFD1, SCFD2, SCG2, SCG3, SCG5, SCGB2A1, SCGB3A2, SCGN, SCHIP1, SCLT1, SCLY, SCMH1, SCML1, SCN1A, SCN2A, SCN2B, SCN3A, SCN3B, SCN4A, SCN7A, SCN8A, SCN9A, SCNM1,
SCNN1G, SCO1, SCO2, SCOC, SCP2, SCPEP1, SCRIB, SCRN1, SCRN3, SCUBE3, SCYL1, SCYL2, SCYL3, SDAD1, SDC2, SDC3, SDCBP, SDCBP2, SDCCAG8, SDE2, SDF2, SDF2L1, SDF4, SDHA, SDHAF1,
SDHAF2, SDHAF3, SDHAF4, SDHB, SDHC, SDHD, SDK1, SDK2, SDR39U1, SDR9C7, SDSL, SEBOX, SEC11A, SEC11C, SEC13, SEC14L1, SEC14L2, SEC14L3, SEC14L5, SEC16A, SEC16B, SEC22A, SEC22B, SEC22C, SEC23A,
SEC23B, SEC23IP, SEC24A, SEC24B, SEC24C, SEC24D, SEC31A, SEC31B, SEC61A1, SEC61A2, SEC61B, SEC61G, SEC62, SEC63, SECISBP2, SECISBP2L, SEH1L, SEL1L, SEL1L2, SEL1L3, SELENBP1, SELENOF, SELENOH, SELENOI, SELENOK,
SELENOM, SELENOO, SELENOP, SELENOS, SELENOT, SELENOW, SELL, SELPLG, SEM1, SEMA3A, SEMA3B, SEMA3C, SEMA3D, SEMA3E, SEMA3F, SEMA4A, SEMA4B, SEMA4C, SEMA4D, SEMA4F, SEMA4G, SEMA5A, SEMA5B, SEMA6A, SEMA6B,
SEMA6C, SEMA6D, SENP1, SENP2, SENP3, SENP5, SENP6, SENP7, SENP8, SEPHS1, SEPSECS, SEPTIN1, SEPTIN10, SEPTIN11, SEPTIN12, SEPTIN2, SEPTIN3, SEPTIN4, SEPTIN7, SEPTIN9, SERAC1, SERBP1, SERF2, SERGEF, SERINC1,
SERINC3, SERINC4, SERINC5, SERP1, SERPINA1, SERPINB10, SERPINB13, SERPINB6, SERPINB8, SERPINE2, SERPINE3, SERPINF1, SERPING1, SERPINH1, SERPINI1, SERTAD1, SERTAD2, SERTAD3, SERTM1, SERTM2, SESN1, SESN2, SESN3, SET, SETBP1,
SETD1A, SETD1B, SETD2, SETD3, SETD4, SETD5, SETD6, SETD7, SETD9, SETDB1, SETDB2, SETMAR, SETX, SEZ6, SEZ6L, SEZ6L2, SF1, SF3A1, SF3A2, SF3A3, SF3B1, SF3B2, SF3B3, SF3B4, SF3B5,
SF3B6, SFI1, SFMBT1, SFPQ, SFR1, SFRP1, SFRP2, SFRP4, SFSWAP, SFT2D1, SFT2D2, SFT2D3, SFTA2, SFTPD, SFXN1, SFXN2, SFXN3, SFXN5, SGCD, SGCE, SGCZ, SGF29, SGIP1, SGK1, SGK3,
SGMS1, SGMS2, SGO1, SGO2, SGPP1, SGSH, SGSM2, SGSM3, SGTA, SGTB, SH2B1, SH2B3, SH2D2A, SH2D3A, SH2D4A, SH2D5, SH2D6, SH2D7, SH3BGR, SH3BGRL, SH3BGRL2, SH3BGRL3, SH3BP1, SH3BP4, SH3BP5,
SH3BP5L, SH3D19, SH3GL1, SH3GL2, SH3GL3, SH3GLB1, SH3GLB2, SH3PXD2A, SH3PXD2B, SH3RF1, SH3RF2, SH3TC2, SH3YL1, SHARPIN, SHB, SHBG, SHC1, SHC3, SHC4, SHCBP1, SHE, SHF, SHISA2, SHISA3, SHISA4,
SHISA5, SHISA9, SHISAL2B, SHKBP1, SHLD1, SHLD2, SHLD3, SHMT1, SHMT2, SHOC1, SHOC2, SHOX2, SHPK, SHPRH, SHQ1, SHROOM3, SHROOM4, SHTN1, SIAE, SIAH1, SIAH3, SIDT1, SIDT2, SIGIRR, SIGMAR1,
SIK2, SIK3, SIKE1, SIL1, SIM1, SIN3A, SIN3B, SINHCAF, SIPA1, SIPA1L1, SIPA1L2, SIPA1L3, SIRAL1, SIRAL2, SIRT1, SIRT2, SIRT3, SIRT4, SIRT5, SIRT6, SIRT7, SIVA1, SIX1, SIX2, SIX3,
SIX4, SIX5, SKA1, SKA2, SKA3, SKAP1, SKAP2, SKI, SKIC2, SKIC3, SKIC8, SKIDA1, SKIL, SKP1, SKP2, SLA, SLAIN1, SLAIN2, SLAMF8, SLAMF9, SLBP, SLC10A3, SLC10A4, SLC10A7, SLC11A2,
SLC12A2, SLC12A4, SLC12A5, SLC12A6, SLC12A8, SLC12A9, SLC13A2, SLC13A3, SLC13A4, SLC14A1, SLC14A2, SLC15A1, SLC15A2, SLC15A3, SLC15A4, SLC16A1, SLC16A10, SLC16A12, SLC16A13, SLC16A14, SLC16A2, SLC16A3, SLC16A4, SLC16A6, SLC16A8,
SLC16A9, SLC17A5, SLC17A6, SLC17A7, SLC17A8, SLC18B1, SLC19A1, SLC19A2, SLC19A3, SLC1A1, SLC1A2, SLC1A3, SLC1A4, SLC1A5, SLC1A6, SLC1A7, SLC20A1, SLC20A2, SLC22A11, SLC22A14, SLC22A16, SLC22A17, SLC22A23, SLC22A31, SLC22A4,
SLC22A5, SLC22A6, SLC22A8, SLC23A1, SLC24A1, SLC24A4, SLC25A1, SLC25A10, SLC25A11, SLC25A12, SLC25A13, SLC25A14, SLC25A15, SLC25A16, SLC25A17, SLC25A18, SLC25A19, SLC25A20, SLC25A21, SLC25A22, SLC25A23, SLC25A24, SLC25A25, SLC25A26, SLC25A27
